# CCAT1 (colon cancer associated transcript 1)

Organism: Homo sapiens
Source: LncTarD

Positively regulated targets (33):
- SOX4 (SRY-box transcription factor 4): Non-small cell lung cancer, ceRNA(miR-130a-3p), chemoresistance(+); PMID 29020498
- ZEB1 (zinc finger E-box binding homeobox 1): Epithelial ovarian cancer, ceRNA(miR-130b), cell metastasis(+);prognosis; PMID 28754469
- FSCN1 (fascin actin-bundling protein 1): Prostate cancer, ceRNA(miR-24-3p), apoptosis process(-);chemosensitivity(+); PMID 32089062
- MET (MET proto-oncogene, receptor tyrosine kinase): Endometrial cancer, ceRNA(miR-181a-5p), cell proliferation(+);cell migration(+); PMID 30988798
- HNRNPA1 (heterogeneous nuclear ribonucleoprotein A1): Gastric cancer, ceRNA(miR-490), cell migration(+); PMID 26825578, 32185664
- PDGFRA (platelet derived growth factor receptor alpha): Malignant glioma, ceRNA(miR-181b), tumorigenesis(+); PMID 28475287
- ITPKB (inositol-trisphosphate 3-kinase B): Colon cancer, ceRNA(miR-410), cell proliferation(-);apoptosis process(-); PMID 29190961
- CPEB2 (cytoplasmic polyadenylation element binding protein 2): Nasopharynx carcinoma, ceRNA(miR-181a), chemosensitivity(-); PMID 28358263
- ZFX (zinc finger protein X-linked): Laryngeal squamous cell carcinoma, ceRNA(miR-218), cancer progression(+);cell proliferation(+);cell invasion(+); PMID 28631575
- HOXA1 (homeobox A1): Multiple myeloma, ceRNA(miR-181a-5p), cancer progression(+); Non-small cell lung cancer, ceRNA(miR-218), cell proliferation(+);apoptosis process(-);chemosensitivity(-); PMID 29228867, 32084702
- CDK1 (cyclin dependent kinase 1): Hepatocellular carcinoma, ceRNA(miR-490-3p), cancer progression(+); PMID 28381168
- CDK2 (cyclin dependent kinase 2): Endometrial cancer, cell migration(+);cell cycle phase transition(G0/G1)(-); PMID 31661565
- PLK1 (polo like kinase 1): Esophageal cancer, ceRNA(miR-143), cell proliferation(+);chemoresistance(+);tumor growth(+);chemosensitivity(-); PMID 31544294
- STAT3 (signal transducer and activator of transcription 3): Epithelial ovarian cancer, ceRNA(miR-130b), cell metastasis(+);prognosis; PMID 28754469
- RUNX2 (RUNX family transcription factor 2): Cervical cancer, cell proliferation(+);epithelial to mesenchymal transition(+);cell migration(+);cell invasion(+); PMID 31935379
- ADAM17 (ADAM metallopeptidase domain 17): Epithelial ovarian cancer, ceRNA(miR-152), cell metastasis(+);prognosis; PMID 28754469
- MMP14 (matrix metallopeptidase 14): Cervical cancer, ceRNA(miR-181a), cell proliferation(+);cell invasion(+); PMID 31084453
- MMP9 (matrix metallopeptidase 9): Endometrial cancer, cell migration(+);cell invasion(+);cell cycle phase transition(G0/G4)(-); PMID 31661565
- FGFR3 (fibroblast growth factor receptor 3): Malignant glioma, ceRNA(miR-181b), tumorigenesis(+); PMID 28475287
- HMGA2 (high mobility group AT-hook 2): Hepatocellular carcinoma, ceRNA(let-7), cell proliferation(+);cell migration(+); Hepatocellular carcinoma, ceRNA(let-7), cancer progression(+); PMID 25884472, 32185664
- BMI1 (BMI1 proto-oncogene, polycomb ring finger): Gastric cancer, cell growth(+);cell invasion(+);cell metastasis(+); Gallbladder cancer, ceRNA(miR-218-5p), cell proliferation(+);cell invasion(+); PMID 29940756, 25569100
- DDR2 (discoidin domain receptor tyrosine kinase 2): Oral squamous cell carcinoma, interact with protein, cell proliferation(+);cell migration(+);cell invasion(+);ERK/AKT signaling pathway(+); PMID 32009633
- MMP2 (matrix metallopeptidase 2): Endometrial cancer, cell migration(+);cell invasion(+);cell cycle phase transition(G0/G3)(-); PMID 31661565
- COMMD3-BMI1 (COMMD3-BMI1 readthrough): Non-small cell lung cancer, ceRNA(miR-218), cell growth(+); PMID 32323859
- HOXB13 (homeobox B13): Esophagus squamous cell carcinoma, ceRNA(miR-7), cell proliferation(+);cell migration(+); PMID 27956498
- HMGA1 (high mobility group AT-hook 1): Pancreatic cancer, ceRNA(miR-138-5p), cell proliferation(+);apoptosis process(-);angiogenesis(+); PMID 33872661
- BUB1B (BUB1 mitotic checkpoint serine/threonine kinase B): Esophageal cancer, ceRNA(miR-143), cell proliferation(+);chemoresistance(+);tumor growth(+);chemosensitivity(-); PMID 31544294
- BCL2L1 (BCL2 like 1): Lung adenocarcinoma, ceRNA(let-7c), chemoresistance(+);epithelial to mesenchymal transition(+); PMID 27566568
- BIRC7 (baculoviral IAP repeat containing 7): Renal cell carcinoma, interact with protein, apoptosis process(-); PMID 28470345
- MAPK1 (mitogen-activated protein kinase 1): Acute myeloid leukemia, ceRNA(miR-490-3p), cell viability(+);cell metastasis(+);cell migration(+);cell invasion(+);apoptosis process(-); PMID 31790145
- MYC (MYC proto-oncogene, bHLH transcription factor): Acute myeloid leukemia, ceRNA(miR-155), cell differentiation(+);cell growth(+); Hepatocellular carcinoma, ceRNA(let-7), cell proliferation(+);cell migration(+); Colorectal cancer, chromatin looping;super-enhancer, tumorigenesis(+); Acute myeloid leukemia, ceRNA(miR-490-3p), cell proliferation(+); Acute myeloid leukemia, cell viability(+);cell metastasis(+);cell migration(+);cell invasion(+);apoptosis process(-); PMID 26923190, 25884472, 24662484, 32621182, 31790145
- PKCªã: Prostate cancer, ceRNA(miR-148a), tumor growth(+);macrophage polarization(+); PMID 30221381
- WNT1 (Wnt family member 1): Epithelial ovarian cancer, ceRNA(miR-152), cell metastasis(+);prognosis; PMID 28754469

Negatively regulated targets (15):
- SPRY4 (sprouty RTK signaling antagonist 4): Esophagus squamous cell carcinoma, histone modification, cell proliferation(+);cell migration(+); PMID 27956498
- miR-219-1: Gastric cancer, sponge, cell growth(+);cell invasion(+); Gastric cancer, sponge, cell proliferation(+);apoptosis process(-);cell invasion(+);cell growth(+);tumorigenesis(+); PMID 29231252, 31478245
- miR-181a: Oral squamous cell carcinoma, interact with miR;transcriptional regulation, cell proliferation(+);cell invasion(+);cell migration(+);apoptosis process(-);WNT/beta-catenin signaling pathway(+);cell growth(+); PMID 31599709
- MIR148B (microRNA 148b): Breast cancer, sponge, radiosensitivity(+); PMID 29024383
- miR-218: Lung cancer, epigenetic regulation, cell cycle(+); PMID 27212446
- MIR410 (microRNA 410): Malignant glioma, sponge, cell proliferation(+); PMID 27765628
- CDKN1A (cyclin dependent kinase inhibitor 1A): Endometrial cancer, cell migration(+);cell cycle phase transition(G0/G2)(-); PMID 31661565
- FOXO1 (forkhead box O1): Non-small cell lung cancer, cell proliferation(+);apoptosis process(-); PMID 31894285
- miR-218-5p: Retinoblastoma, cell proliferation(+);cell migration(+);cell invasion(+);apoptosis process(-); PMID 28088735
- MIRLET7C (microRNA let-7c): Non-small cell lung cancer, WNT signaling pathway(+);cell proliferation(+); Lung cancer, sponse, chemoresistance(+); PMID 29350683, 30417217
- miR-130a-3p: Lung cancer, sponse, cell proliferation;cell invasion;cell metastasis;apoptosis process; PMID 30417217
- MIR143 (microRNA 143): Thyroid cancer, sponge, cell proliferation(+);cell migration(+);cell invasion(+); PMID 29791590
- miR7-5p: Nasopharynx carcinoma, transcriptional regulation, cell growth(+); PMID 31823440
- MIR33A (microRNA 33a): Melanoma, sponge, cell proliferation(+);cell invasion(+); PMID 28409554
- MIR152 (microRNA 152): Intrahepatic cholangiocarcinoma, sponge, cell invasion(+);cell migration(+);epithelial to mesenchymal transition(+); Non-small cell lung cancer, sponge, cell proliferation(+);cell invasion(+);epithelial to mesenchymal transition(+);; PMID 28921383, 32227563

Targets, other relation (2):
- SUV39H1 (SUV39H1 histone lysine methyltransferase): Esophagus squamous cell carcinoma, interact with protein, cell proliferation(+);cell migration(+); PMID 27956498
- EZH2 (enhancer of zeste 2 polycomb repressive complex 2 subunit): Esophagus squamous cell carcinoma, interact with protein, cell proliferation(+);cell migration(+); PMID 27956498
